deaminated glutathione amidase activity
Xenopus laevis, Gene Ontology annotations

Catalysis of the reaction: N-(4-oxoglutarate)-L-cysteinylglycine + H2O = 2-oxoglutarate + L-cysteinylglycine.

Identifier: GO:0110050
Parent terms: is a hydrolase activity, acting on carbon-nitrogen (but not peptide) bonds, in linear amides
Aspect: molecular function
Evidence codes: IEA electronic annotation

Genes annotated directly (1):
- nit1.S (nitrilase 1 S homeolog): enables, IEA
